Gene set: Cervical dystonia
Species: Homo sapiens
Database: Enrichr library Rare Diseases AutoRIF ARCHS4 Predictions
Set type: genes associated with a disease
Resource: https://amp.pharm.mssm.edu/geneshot/

Genes (200):
ABCA2, ABR, ACAP3, ADAM11, ADD1, ADGRB2, AGAP2, AGAP3, AGPAT3, AK5, AKT1, ALDH4A1, ANAPC2, ANKRD52, ARF3, ARHGEF11, ARHGEF25, ARL8A, ASPNAT, ATN1, ATP1A3, ATP2B2, ATXN2L, ATXN7L3, BAG6,
BCL2L2, BRSK1, BTBD2, CADM3, CALM3, CAMK2A, CAMKK2, CAMTA2, CDC42BPB, CENPB, CIC, CLIP2, CLPTM1, CLSTN3, CNTNAP1, CPLX1, CPLX2, CTIF, DAB2IP, DCTN1, DGKZ, DIRAS1, DLG4, DNAJB2, DNAJC5,
DNM1, DYNLL2, EPB41L1, FAIM2, FAM163B, FAM168A, FAM168B, FBXL16, FBXO41, GABBR1, GABRD, GAK, GAS7, GDI1, GIT1, GNAO1, GNB1, GNB2, GRIN1, GRINA, GSK3A, HCN2, HPCAL4, IDS, IGSF8,
INF2, INTS1, IQSEC1, IQSEC2, ITPK1, KCNC3, KCNH3, KCNJ9, KCTD2, KIAA0513, KIF1A, KIF5A, KLC2, LGI3, LMTK3, LRP1, LYNX1, MADD, MAP1A, MAP3K10, MAP4, MAP7D1, MAPK8IP1, MAPK8IP3, MAPRE3,
MEGF8, MGRN1, MINK1, MLLT1, MPRIP, MTSS2, MTURN, NACC2, NCDN, NCOR2, NCS1, NDRG2, NDST1, NEURL4, NFE2L1, NGEF, NRGN, NUCB1, OGFR, PACSIN1, PC, PDZD4, PHYHIP, PI4KA, PIP5K1C,
PKD1, PLEKHM2, PNMA8B, PNPLA6, PPFIA3, PPFIA4, PPP1R12C, PPP1R9B, PPP2R2C, PPP2R5B, PPP3R1, PPP6R2, PRKACA, PRKAR1B, PRRC2A, PTPA, PTPN23, RAB5B, RALGDS, RAP1GAP, REXO1, RP11-958N24.1, RP5-1187M17.10, RUSF1, SBF1,
SCAF1, SCN1B, SDF4, SEPTIN5, SH3BP5L, SIN3B, SIRPA, SKI, SLC12A5, SLC17A7, SLC25A23, SLC6A17, SLC8A2, SNCB, SNPH, SNRNP70, SPRYD3, SPTAN1, SPTBN4, SREBF2, STX1B, STXBP1, SYN1, SYN2, SYP,
TAOK2, TBC1D9B, TEF, TFE3, THRA, TLE5, TMEM151B, TMEM259, TMEM63B, TNK2, TNPO2, TOLLIP, TOM1L2, TPCN1, TPPP, UPF1, USF2, WBP2, WDTC1, YWHAG, ZC3H7B, ZER1, ZMIZ2, ZNF865, ZSWIM8
